ZNF841 (Homo sapiens): relations recorded in curated interaction databases

ZNF841 interacts with APEX1 (BioGRID) [PMID 28986522]; CUL9 (BioGRID) [PMID 33961781]; USP25 (IntAct) [PMID 35914814].